# operculohyoid ligament

Organism: Danio rerio
Source: Alliance of Genome Resources curated wild-type expression
Aspect: zebrafish anatomy

Ligament that connects the anterior apex of the opercle to the posterior end of the ceratohyal.  The ligament extends orthogonal and anterior to the opercle.

Genes expressed here (1):
- scxa (scleraxis bHLH transcription factor a): (Larval:Day 5, RNA in situ) PMID:27789622

Identifier: ZFA:0005885
Parent terms: is a ligament
